microRNA set: nuclear outer membrane (GO:0005640)
Species: Homo sapiens
Database: miEAA, GO Annotations indirect mature

microRNAs (216):
hsa-let-7b-5p, hsa-miR-1-3p, hsa-miR-101-3p, hsa-miR-103a-2-5p, hsa-miR-1226-3p, hsa-miR-1236-5p, hsa-miR-124-3p, hsa-miR-1248, hsa-miR-125a-5p, hsa-miR-125b-5p, hsa-miR-1260b, hsa-miR-1268a, hsa-miR-1268b, hsa-miR-1273h-5p, hsa-miR-128-3p, hsa-miR-1285-3p, hsa-miR-1287-3p, hsa-miR-1288-5p, hsa-miR-1295b-5p, hsa-miR-1301-3p, hsa-miR-130b-5p, hsa-miR-132-3p, hsa-miR-1323, hsa-miR-137-3p, hsa-miR-141-3p,
hsa-miR-142-5p, hsa-miR-143-3p, hsa-miR-144-3p, hsa-miR-146a-5p, hsa-miR-1470, hsa-miR-149-3p, hsa-miR-155-5p, hsa-miR-16-5p, hsa-miR-181a-5p, hsa-miR-181d-5p, hsa-miR-1827, hsa-miR-183-5p, hsa-miR-18a-3p, hsa-miR-190a-3p, hsa-miR-1910-3p, hsa-miR-1912-3p, hsa-miR-192-3p, hsa-miR-192-5p, hsa-miR-196a-3p, hsa-miR-1976, hsa-miR-199a-3p, hsa-miR-199a-5p, hsa-miR-200a-3p, hsa-miR-204-5p, hsa-miR-211-5p,
hsa-miR-214-3p, hsa-miR-216a-5p, hsa-miR-216b-5p, hsa-miR-217-5p, hsa-miR-218-5p, hsa-miR-222-3p, hsa-miR-224-5p, hsa-miR-2276-3p, hsa-miR-23b-3p, hsa-miR-25-3p, hsa-miR-26a-5p, hsa-miR-26b-5p, hsa-miR-27b-3p, hsa-miR-3065-3p, hsa-miR-30a-5p, hsa-miR-30b-3p, hsa-miR-30c-1-3p, hsa-miR-30c-2-3p, hsa-miR-3122, hsa-miR-3129-3p, hsa-miR-3174, hsa-miR-3177-3p, hsa-miR-3187-5p, hsa-miR-328-3p, hsa-miR-331-3p,
hsa-miR-335-5p, hsa-miR-340-5p, hsa-miR-34a-5p, hsa-miR-3619-5p, hsa-miR-3620-3p, hsa-miR-3622b-5p, hsa-miR-3667-3p, hsa-miR-3689a-3p, hsa-miR-3689b-3p, hsa-miR-3689c, hsa-miR-370-3p, hsa-miR-374b-3p, hsa-miR-374c-5p, hsa-miR-378a-3p, hsa-miR-378j, hsa-miR-379-3p, hsa-miR-383-3p, hsa-miR-3910, hsa-miR-3913-5p, hsa-miR-3944-5p, hsa-miR-425-5p, hsa-miR-4267, hsa-miR-4282, hsa-miR-4287, hsa-miR-4292,
hsa-miR-4308, hsa-miR-4320, hsa-miR-4433a-3p, hsa-miR-4446-5p, hsa-miR-4469, hsa-miR-4480, hsa-miR-4484, hsa-miR-4494, hsa-miR-450a-1-3p, hsa-miR-4514, hsa-miR-451b, hsa-miR-4640-5p, hsa-miR-4645-5p, hsa-miR-4660, hsa-miR-4667-3p, hsa-miR-4673, hsa-miR-4685-3p, hsa-miR-4691-5p, hsa-miR-4692, hsa-miR-4709-3p, hsa-miR-4716-3p, hsa-miR-4726-5p, hsa-miR-4728-5p, hsa-miR-4747-5p, hsa-miR-4753-3p,
hsa-miR-4753-5p, hsa-miR-4755-3p, hsa-miR-4755-5p, hsa-miR-4756-3p, hsa-miR-4765, hsa-miR-4766-3p, hsa-miR-4768-3p, hsa-miR-4772-5p, hsa-miR-4776-3p, hsa-miR-4778-3p, hsa-miR-4803, hsa-miR-484, hsa-miR-5000-5p, hsa-miR-5006-3p, hsa-miR-500b-3p, hsa-miR-5011-5p, hsa-miR-5047, hsa-miR-5088-3p, hsa-miR-5189-5p, hsa-miR-5196-5p, hsa-miR-532-5p, hsa-miR-548an, hsa-miR-548o-3p, hsa-miR-551b-5p, hsa-miR-558,
hsa-miR-5583-5p, hsa-miR-5584-3p, hsa-miR-5586-3p, hsa-miR-5587-3p, hsa-miR-5590-3p, hsa-miR-562, hsa-miR-585-3p, hsa-miR-589-5p, hsa-miR-603, hsa-miR-6089, hsa-miR-612, hsa-miR-6124, hsa-miR-615-3p, hsa-miR-6165, hsa-miR-623, hsa-miR-627-3p, hsa-miR-6508-3p, hsa-miR-6511a-5p, hsa-miR-6513-5p, hsa-miR-655-3p, hsa-miR-660-3p, hsa-miR-661, hsa-miR-665, hsa-miR-6749-3p, hsa-miR-6756-3p,
hsa-miR-6768-3p, hsa-miR-6776-3p, hsa-miR-6779-5p, hsa-miR-6780a-5p, hsa-miR-6785-5p, hsa-miR-6788-5p, hsa-miR-6791-5p, hsa-miR-6792-3p, hsa-miR-6792-5p, hsa-miR-6794-5p, hsa-miR-6799-5p, hsa-miR-6808-5p, hsa-miR-6832-3p, hsa-miR-6839-5p, hsa-miR-6853-5p, hsa-miR-6860, hsa-miR-6865-3p, hsa-miR-6867-3p, hsa-miR-6875-3p, hsa-miR-6879-3p, hsa-miR-6883-5p, hsa-miR-6893-3p, hsa-miR-6893-5p, hsa-miR-7-5p, hsa-miR-7106-5p,
hsa-miR-7113-3p, hsa-miR-7156-3p, hsa-miR-744-5p, hsa-miR-759, hsa-miR-761, hsa-miR-769-5p, hsa-miR-8077, hsa-miR-873-5p, hsa-miR-877-3p, hsa-miR-887-5p, hsa-miR-92a-3p, hsa-miR-93-3p, hsa-miR-935, hsa-miR-939-3p, hsa-miR-940, hsa-miR-96-5p
